Transcription factor: GATA3 (GATA binding protein 3) (part 1 of 5)
Species: Homo sapiens
Database: TFLink, small- and large-scale evidence

Targets (14826):
A1BG, A1CF, A2M, A4GALT, AAAS, AACS, AADAC, AADAT, AAGAB, AAK1, AAMDC, AAMP, AANAT, AAR2, AARD, AARS1, AARS2, AARSD1, AASDH, AASDHPPT, AASS, AATF, ABAT, ABCA1, ABCA10,
ABCA12, ABCA2, ABCA3, ABCA4, ABCA5, ABCA6, ABCA7, ABCA8, ABCB1, ABCB10, ABCB4, ABCB5, ABCB6, ABCB7, ABCB8, ABCB9, ABCC1, ABCC10, ABCC11, ABCC2, ABCC3, ABCC4, ABCC5, ABCC8, ABCC9,
ABCD1, ABCD2, ABCD3, ABCD4, ABCE1, ABCF1, ABCF2, ABCF3, ABCG1, ABCG2, ABCG4, ABCG8, ABHD1, ABHD10, ABHD11, ABHD12, ABHD13, ABHD14A, ABHD14A-ACY1, ABHD14B, ABHD15, ABHD16A, ABHD16B, ABHD17A, ABHD17B,
ABHD17C, ABHD18, ABHD2, ABHD3, ABHD4, ABHD5, ABHD6, ABHD8, ABI1, ABI2, ABI3, ABI3BP, ABITRAM, ABL1, ABL2, ABLIM1, ABLIM2, ABLIM3, ABR, ABRACL, ABRAXAS1, ABRAXAS2, ABT1, ABTB1, ABTB2,
ABTB3, ACAA1, ACAA2, ACACA, ACACB, ACAD10, ACAD11, ACAD8, ACAD9, ACADL, ACADM, ACADS, ACADSB, ACADVL, ACAN, ACAP1, ACAP2, ACAP3, ACAT1, ACAT2, ACBD3, ACBD4, ACBD5, ACBD6, ACBD7,
ACD, ACE2, ACER1, ACER2, ACER3, ACHE, ACIN1, ACKR2, ACKR3, ACLY, ACO1, ACO2, ACOT11, ACOT12, ACOT13, ACOT2, ACOT4, ACOT6, ACOT7, ACOT8, ACOX1, ACOX2, ACOX3, ACOXL, ACP1,
ACP2, ACP3, ACP5, ACP6, ACP7, ACRBP, ACRV1, ACSBG1, ACSF2, ACSF3, ACSL1, ACSL3, ACSL4, ACSL5, ACSL6, ACSM1, ACSM2A, ACSM3, ACSM6, ACSS1, ACSS2, ACSS3, ACTA2, ACTB, ACTBL2,
ACTC1, ACTG1, ACTL10, ACTL6A, ACTMAP, ACTN1, ACTN2, ACTN3, ACTN4, ACTR10, ACTR1A, ACTR1B, ACTR2, ACTR3, ACTR3B, ACTR3C, ACTR5, ACTR6, ACTR8, ACTRT3, ACVR1, ACVR1B, ACVR1C, ACVR2A, ACVR2B,
ACVRL1, ACY1, ACY3, ACYP1, ACYP2, ADA, ADA2, ADAD1, ADAD2, ADAM10, ADAM12, ADAM15, ADAM17, ADAM19, ADAM2, ADAM22, ADAM23, ADAM29, ADAM32, ADAM33, ADAM8, ADAM9, ADAMTS1, ADAMTS10, ADAMTS12,
ADAMTS14, ADAMTS15, ADAMTS17, ADAMTS18, ADAMTS19, ADAMTS20, ADAMTS3, ADAMTS4, ADAMTS6, ADAMTS9, ADAMTSL1, ADAMTSL4, ADAMTSL5, ADAP1, ADAP2, ADAR, ADARB1, ADARB2, ADAT1, ADAT2, ADAT3, ADCK1, ADCK2, ADCK5, ADCY1,
ADCY10, ADCY4, ADCY5, ADCY6, ADCY7, ADCY8, ADCY9, ADCYAP1, ADD1, ADD2, ADD3, ADGB, ADGRA2, ADGRA3, ADGRB3, ADGRD1, ADGRE1, ADGRE2, ADGRE3, ADGRE5, ADGRF1, ADGRF2P, ADGRF3, ADGRF4, ADGRF5,
ADGRG1, ADGRG6, ADGRG7, ADGRL1, ADGRL2, ADGRL4, ADGRV1, ADH4, ADH5, ADH6, ADHFE1, ADI1, ADIPOQ, ADIPOR1, ADIPOR2, ADIRF, ADISSP, ADK, ADM, ADNP, ADNP2, ADO, ADORA1, ADORA2A, ADORA2B,
ADORA3, ADPGK, ADPRH, ADPRHL1, ADPRM, ADPRS, ADRA1A, ADRA1B, ADRA1D, ADRA2A, ADRA2B, ADRA2C, ADRB1, ADRB2, ADRM1, ADSL, ADSS1, ADSS2, ADTRP, AEBP2, AEN, AFAP1, AFAP1L2, AFDN, AFF1,
AFF2, AFF3, AFF4, AFG1L, AFG2A, AFG2B, AFG3L2, AFMID, AFP, AFTPH, AGA, AGAP1, AGAP2, AGAP3, AGBL2, AGBL3, AGBL5, AGER, AGFG1, AGFG2, AGGF1, AGK, AGL, AGMAT, AGO1,
AGO2, AGO3, AGO4, AGPAT1, AGPAT2, AGPAT3, AGPAT4, AGPAT5, AGPS, AGR2, AGR3, AGRN, AGTPBP1, AGTR1, AGXT, AGXT2, AHCTF1, AHCY, AHCYL1, AHCYL2, AHDC1, AHI1, AHNAK, AHNAK2, AHR,
AHRR, AHSA1, AHSA2P, AHSP, AIDA, AIF1, AIF1L, AIFM1, AIFM2, AIG1, AIM2, AIMP1, AIMP2, AIP, AIRIM, AJAP1, AJM1, AJUBA, AK2, AK3, AK4, AK5, AK6, AK7, AK8,
AK9, AKAIN1, AKAP1, AKAP10, AKAP11, AKAP13, AKAP17A, AKAP19, AKAP3, AKAP5, AKAP6, AKAP7, AKAP8, AKAP8L, AKAP9, AKIP1, AKIRIN1, AKIRIN2, AKNA, AKNAD1, AKR1A1, AKR1B1, AKR1B10, AKR1B15, AKR1C1,
AKR1C3, AKR1C4, AKR1D1, AKR1E2, AKR7A2, AKT1, AKT1S1, AKT2, AKT3, AKTIP, ALAD, ALAS1, ALCAM, ALDH16A1, ALDH18A1, ALDH1A1, ALDH1A2, ALDH1A3, ALDH1B1, ALDH1L1, ALDH1L2, ALDH2, ALDH3A1, ALDH3A2, ALDH3B1,
ALDH3B2, ALDH4A1, ALDH5A1, ALDH6A1, ALDH7A1, ALDH8A1, ALDH9A1, ALDOA, ALDOC, ALG1, ALG10, ALG10B, ALG11, ALG12, ALG13, ALG14, ALG1L1P, ALG1L2, ALG2, ALG3, ALG5, ALG6, ALG8, ALG9, ALK,
ALKBH1, ALKBH2, ALKBH3, ALKBH4, ALKBH5, ALKBH6, ALKBH7, ALKBH8, ALMS1, ALOX12B, ALOX15, ALOX5, ALOX5AP, ALOXE3, ALPK1, ALPK2, ALPL, ALS2, ALS2CL, ALYREF, AMACR, AMBRA1, AMD1, AMDHD1, AMDHD2,
AMER1, AMFR, AMH, AMIGO1, AMIGO2, AMIGO3, AMMECR1, AMMECR1L, AMN, AMN1, AMOT, AMOTL1, AMOTL2, AMPD2, AMPD3, AMT, AMY2B, AMZ1, AMZ2, ANAPC1, ANAPC10, ANAPC11, ANAPC13, ANAPC15, ANAPC16,
ANAPC2, ANAPC4, ANAPC5, ANAPC7, ANG, ANGEL1, ANGEL2, ANGPT1, ANGPT2, ANGPTL1, ANGPTL2, ANGPTL4, ANGPTL6, ANK1, ANK2, ANK3, ANKDD1A, ANKDD1B, ANKEF1, ANKFN1, ANKFY1, ANKH, ANKHD1, ANKHD1-EIF4EBP3, ANKIB1,
ANKLE2, ANKMY1, ANKMY2, ANKRA2, ANKRD1, ANKRD10, ANKRD11, ANKRD12, ANKRD13A, ANKRD13B, ANKRD13C, ANKRD13C-DT, ANKRD13D, ANKRD16, ANKRD17, ANKRD18A, ANKRD18B, ANKRD2, ANKRD20A4P, ANKRD22, ANKRD23, ANKRD24, ANKRD26, ANKRD27, ANKRD28,
ANKRD31, ANKRD33, ANKRD33B, ANKRD34A, ANKRD35, ANKRD36, ANKRD36B, ANKRD36C, ANKRD37, ANKRD39, ANKRD40, ANKRD42, ANKRD44, ANKRD46, ANKRD49, ANKRD50, ANKRD52, ANKRD53, ANKRD54, ANKRD55, ANKRD6, ANKRD60, ANKRD65, ANKRD7, ANKRD9,
ANKS1A, ANKS1B, ANKS3, ANKS6, ANKUB1, ANKZF1, ANLN, ANO1, ANO10, ANO3, ANO5, ANO6, ANO8, ANO9, ANOS1, ANP32A, ANP32B, ANP32E, ANPEP, ANTKMT, ANTXR1, ANTXR2, ANTXRL, ANXA1, ANXA11,
ANXA13, ANXA2, ANXA2R, ANXA3, ANXA4, ANXA5, ANXA6, ANXA7, ANXA8, ANXA9, AOAH, AOC1, AOPEP, AOX1, AP1AR, AP1B1, AP1G1, AP1G2, AP1M1, AP1M2, AP1S1, AP1S2, AP1S3, AP2A1, AP2A2,
AP2B1, AP2M1, AP2S1, AP3B1, AP3D1, AP3M1, AP3M2, AP3S1, AP3S2, AP4B1, AP4E1, AP4M1, AP4S1, AP5B1, AP5M1, AP5S1, AP5Z1, APAF1, APBA1, APBA2, APBA3, APBB1, APBB1IP, APBB2, APBB3,
APC, APC2, APCDD1, APCDD1L, APEH, APELA, APEX1, APEX2, APH1A, APH1B, API5, APIP, APLF, APLN, APLP1, APLP2, APMAP, APOBEC2, APOBEC3C, APOBEC3D, APOBEC3F, APOBEC3G, APOBEC3H, APOBR, APOC3,
APOE, APOH, APOL2, APOL3, APOL5, APOL6, APOLD1, APOM, APOO, APOOL, APP, APPBP2, APPL1, APPL2, APRT, APTX, AQP1, AQP10, AQP11, AQP2, AQP3, AQP5, AQP7, AQP8, AQR,
AR, ARAF, ARAP1, ARAP2, ARAP3, ARB2A, ARC, ARCN1, AREG, AREL1, ARF1, ARF3, ARF4, ARF5, ARF6, ARFGAP1, ARFGAP2, ARFGAP3, ARFGEF1, ARFGEF2, ARFGEF3, ARFIP1, ARFIP2, ARFRP1, ARG2,
ARGFX, ARGLU1, ARHGAP1, ARHGAP10, ARHGAP11A, ARHGAP11B, ARHGAP12, ARHGAP15, ARHGAP17, ARHGAP18, ARHGAP19, ARHGAP21, ARHGAP22, ARHGAP23, ARHGAP24, ARHGAP25, ARHGAP26, ARHGAP27, ARHGAP28, ARHGAP30, ARHGAP31, ARHGAP32, ARHGAP33, ARHGAP35, ARHGAP36,
ARHGAP4, ARHGAP40, ARHGAP42, ARHGAP45, ARHGAP5, ARHGAP9, ARHGDIA, ARHGDIB, ARHGEF1, ARHGEF10, ARHGEF10L, ARHGEF11, ARHGEF12, ARHGEF15, ARHGEF16, ARHGEF17, ARHGEF18, ARHGEF19, ARHGEF2, ARHGEF26, ARHGEF28, ARHGEF3, ARHGEF33, ARHGEF37, ARHGEF38,
ARHGEF39, ARHGEF4, ARHGEF40, ARHGEF6, ARHGEF7, ARHGEF9, ARID1A, ARID1B, ARID2, ARID3A, ARID3B, ARID4A, ARID4B, ARID5A, ARID5B, ARIH1, ARIH2, ARIH2OS, ARK2C, ARK2N, ARL1, ARL10, ARL11, ARL13B, ARL14,
ARL14EP, ARL14EPL, ARL15, ARL16, ARL17A, ARL2, ARL2-SNX15, ARL2BP, ARL3, ARL4A, ARL4C, ARL4D, ARL5A, ARL5B, ARL5C, ARL6, ARL6IP1, ARL6IP4, ARL6IP5, ARL6IP6, ARL8A, ARL8B, ARMC1, ARMC10, ARMC12,
ARMC2, ARMC5, ARMC6, ARMC7, ARMC8, ARMC9, ARMCX1, ARMCX3, ARMCX4, ARMCX5, ARMH1, ARMH3, ARMH4, ARNT, ARNT2, ARPC1A, ARPC2, ARPC3, ARPC4, ARPC4-TTLL3, ARPC5, ARPC5L, ARPP19, ARPP21, ARRB1,
ARRB2, ARRDC1, ARRDC2, ARRDC3, ARRDC4, ARSA, ARSB, ARSD, ARSF, ARSG, ARSJ, ARSK, ART3, ART4, ARV1, ARVCF, ASAH1, ASAH2B, ASAP1, ASAP2, ASAP3, ASB1, ASB10, ASB13, ASB15,
ASB2, ASB3, ASB5, ASB6, ASB7, ASB8, ASB9, ASCC1, ASCC2, ASCC3, ASCL2, ASCL4, ASDURF, ASF1A, ASF1B, ASH1L, ASH2L, ASIC1, ASIC2, ASIC3, ASIC4, ASL, ASMTL, ASNS, ASNSD1,
ASPA, ASPDH, ASPG, ASPH, ASPHD2, ASPM, ASPN, ASPNAT, ASPSCR1, ASRGL1, ASS1, ASTE1, ASTL, ASTN2, ASXL1, ASXL2, ASZ1, ATAD1, ATAD2, ATAD2B, ATAD3A, ATAD3B, ATAD5, ATAT1, ATCAY,
ATE1, ATF1, ATF2, ATF3, ATF4, ATF5, ATF6, ATF6B, ATF7, ATF7-NPFF, ATF7IP, ATF7IP2, ATG10, ATG101, ATG12, ATG13, ATG14, ATG16L1, ATG16L2, ATG2A, ATG2B, ATG3, ATG4A, ATG4B, ATG4C,
ATG4D, ATG5, ATG7, ATG9A, ATG9B, ATIC, ATL1, ATL2, ATL3, ATM, ATMIN, ATN1, ATOH8, ATOSA, ATOSB, ATOX1, ATP10A, ATP10D, ATP11A, ATP11B, ATP11C, ATP13A1, ATP13A3, ATP13A4, ATP13A5,
ATP1A1, ATP1A3, ATP1A4, ATP1B1, ATP1B2, ATP1B3, ATP23, ATP2A1, ATP2A2, ATP2A3, ATP2B1, ATP2B2, ATP2B4, ATP2C1, ATP2C2, ATP4B, ATP5F1A, ATP5F1B, ATP5F1C, ATP5F1D, ATP5F1E, ATP5F1EP2, ATP5IF1, ATP5MC1, ATP5MC2,
ATP5MC3, ATP5ME, ATP5MF, ATP5MF-PTCD1, ATP5MG, ATP5MJ, ATP5MK, ATP5PB, ATP5PD, ATP5PF, ATP5PO, ATP6AP1, ATP6AP1L, ATP6AP2, ATP6V0A1, ATP6V0A2, ATP6V0A4, ATP6V0B, ATP6V0C, ATP6V0D1, ATP6V0D2, ATP6V0E1, ATP6V0E2, ATP6V1A, ATP6V1B1,
ATP6V1B2, ATP6V1C1, ATP6V1C2, ATP6V1D, ATP6V1E1, ATP6V1E2, ATP6V1F, ATP6V1G1, ATP6V1G2, ATP6V1G2-DDX39B, ATP6V1G3, ATP6V1H, ATP7A, ATP7B, ATP8A1, ATP8B1, ATP8B2, ATP8B3, ATP8B4, ATP9A, ATP9B, ATPAF1, ATPAF2, ATPSCKMT, ATR,
ATRAID, ATRIP, ATRN, ATRNL1, ATRX, ATXN1, ATXN10, ATXN1L, ATXN2, ATXN2L, ATXN3, ATXN7, ATXN7L1, ATXN7L2, ATXN7L3, ATXN7L3B, AUH, AUNIP, AUP1, AURKA, AURKAIP1, AURKB, AUTS2, AVEN, AVIL,
AVL9, AVPI1, AVPR1A, AVPR1B, AVPR2, AXDND1, AXIN1, AXIN2, AXL, AZI2, AZIN1, B2M, B3GALNT1, B3GALNT2, B3GALT1, B3GALT2, B3GALT4, B3GALT5, B3GALT6, B3GAT1, B3GAT3, B3GLCT, B3GNT2, B3GNT3, B3GNT4,
B3GNT5, B3GNT8, B4GALNT1, B4GALNT3, B4GALT1, B4GALT2, B4GALT3, B4GALT4, B4GALT5, B4GALT6, B4GALT7, B4GAT1, B9D1, B9D2, BAALC, BAAT, BABAM1, BABAM2, BACE1, BACE2, BACH1, BACH2, BAD, BAG1, BAG2,
BAG3, BAG4, BAG5, BAG6, BAHCC1, BAHD1, BAIAP2, BAIAP2L1, BAIAP3, BAK1, BAMBI, BANF1, BANK1, BANP, BAP1, BAP18, BARD1, BARHL1, BARHL2, BARX2, BASP1, BATF, BATF2, BATF3, BAX,
BAZ1A, BAZ1B, BAZ2A, BAZ2B, BBC3, BBIP1, BBLN, BBOF1, BBOX1, BBS1, BBS10, BBS12, BBS2, BBS4, BBS5, BBS7, BBS9, BBX, BCAM, BCAN, BCAP29, BCAP31, BCAR1, BCAR3, BCAS1,
BCAS2, BCAS3, BCAS4, BCAT1, BCAT2, BCCIP, BCDIN3D, BCHE, BCKDHA, BCKDHB, BCKDK, BCL10, BCL11A, BCL11B, BCL2, BCL2A1, BCL2L1, BCL2L11, BCL2L12, BCL2L13, BCL2L15, BCL2L2, BCL3, BCL6, BCL6B,
BCL7A, BCL7B, BCL7C, BCL9, BCL9L, BCLAF1, BCLAF3, BCO2, BCOR, BCORL1, BCR, BCS1L, BDH1, BDH2, BDKRB1, BDKRB2, BDNF, BDP1, BECN1, BEGAIN, BEND3, BEND5, BEND6, BEND7, BEST1,
BEST2, BEST3, BET1, BET1L, BEX2, BEX4, BFAR, BFSP1, BFSP2, BHLHA9, BHLHE40, BHLHE41, BHMT, BICD1, BICD2, BICDL1, BICDL2, BICRA, BICRAL, BIK, BIN1, BIN2, BIN3, BIRC2, BIRC3,
BIRC5, BIRC6, BIVM, BKGD, BLACE, BLCAP, BLID, BLM, BLMH, BLNK, BLOC1S1, BLOC1S2, BLOC1S3, BLOC1S4, BLOC1S5, BLOC1S5-TXNDC5, BLOC1S6, BLTP1, BLTP2, BLTP3A, BLTP3B, BLVRA, BLVRB, BLZF1, BMAL1,
BMAL2, BMERB1, BMF, BMI1, BMP1, BMP2K, BMP4, BMP6, BMP7, BMP8B, BMPER, BMPR1A, BMPR1B, BMPR2, BMS1, BMX, BNC1, BNC2, BNIP1, BNIP2, BNIP3, BNIP3L, BNIPL, BOC, BOD1,
BOD1L1, BOLA1, BOLA3, BOLL, BOP1, BORA, BORCS5, BORCS6, BORCS7, BORCS7-ASMT, BORCS8, BPGM, BPHL, BPI, BPIFB1, BPIFB4, BPNT1, BPNT2, BPTF, BRAF, BRAP, BRAT1, BRCA1, BRCA2, BRCC3,
BRD1, BRD10, BRD2, BRD3, BRD3OS, BRD4, BRD7, BRD8, BRD9, BRDT, BRF1, BRF2, BRI3, BRI3BP, BRINP1, BRINP2, BRINP3, BRIP1, BRIX1, BRK1, BRME1, BRMS1, BRMS1L, BROX, BRPF1,
BRPF3, BRS3, BRSK1, BRWD1, BRWD3, BSCL2, BSDC1, BSG, BSN, BSPRY, BST2, BSX, BTAF1, BTBD1, BTBD10, BTBD16, BTBD18, BTBD19, BTBD2, BTBD3, BTBD6, BTBD7, BTBD9, BTC, BTD,
BTF3, BTF3L4, BTG1, BTG2, BTG3, BTK, BTLA, BTN1A1, BTN2A1, BTN2A2, BTN3A1, BTN3A2, BTN3A3, BTNL2, BTNL8, BTNL9, BTRC, BUB1, BUB1B, BUB3, BUD13, BUD23, BUD31, BYSL, BZW1,
BZW2, C10orf143, C10orf53, C10orf67, C10orf90, C11orf16, C11orf21, C11orf24, C11orf52, C11orf65, C11orf68, C11orf71, C11orf86, C11orf87, C11orf91, C11orf96, C11orf98, C12orf42, C12orf43, C12orf56, C12orf57, C12orf60, C12orf76, C13orf42, C13orf46,
C14orf119, C14orf132, C14orf39, C14orf93, C15orf40, C15orf61, C15orf62, C16orf46, C16orf54, C16orf89, C16orf95, C17orf100, C17orf113, C17orf58, C17orf67, C17orf75, C18orf21, C18orf32, C18orf54, C19orf12, C19orf25, C19orf33, C19orf38, C19orf44, C19orf47,
C19orf48P, C19orf53, C19orf67, C19orf73, C19orf81, C19orf85, C1D, C1GALT1, C1GALT1C1, C1GALT1C1L, C1orf105, C1orf122, C1orf159, C1orf162, C1orf174, C1orf185, C1orf198, C1orf21, C1orf216, C1orf232, C1orf35, C1orf52, C1orf53, C1orf56, C1orf74,
C1orf87, C1QB, C1QBP, C1QL1, C1QL4, C1QTNF6, C1QTNF7, C1QTNF9, C1QTNF9B, C1R, C1RL, C1S, C2, C20orf141, C20orf173, C20orf203, C20orf204, C20orf96, C21orf58, C21orf91, C22orf23, C22orf31, C22orf39, C22orf46P, C2CD2,
C2CD2L, C2CD3, C2CD4A, C2CD4D, C2CD5, C2orf15, C2orf42, C2orf68, C2orf69, C2orf76, C2orf81, C2orf92, C3, C3AR1, C3orf36, C3orf38, C3orf49, C3orf52, C3orf80, C3orf85, C3orf86P, C4BPB, C4orf33, C4orf36, C4orf46,
C4orf51, C4orf54, C5, C5AR1, C5AR2, C5orf15, C5orf22, C5orf24, C5orf34, C5orf46, C5orf47, C5orf63, C5orf67, C6orf120, C6orf132, C6orf136, C6orf141, C6orf163, C6orf47, C6orf52, C6orf58, C6orf62, C6orf89, C7, C7orf25,
C7orf33, C8A, C8G, C8orf33, C8orf34, C8orf44, C8orf48, C8orf58, C8orf76, C8orf82, C8orf88, C9, C9orf152, C9orf40, C9orf43, C9orf50, C9orf72, C9orf78, C9orf85, CA11, CA12, CA13, CA14, CA2, CA3,
CA4, CA5B, CA8, CAAP1, CAB39, CAB39L, CABCOCO1, CABIN1, CABLES1, CABLES2, CABP1, CABP2, CACFD1, CACHD1, CACNA1A, CACNA1B, CACNA1C, CACNA1D, CACNA1F, CACNA1H, CACNA1S, CACNA2D1, CACNA2D2, CACNA2D3, CACNA2D4,
CACNB1, CACNB2, CACNB3, CACNB4, CACNG2, CACNG4, CACNG6, CACNG8, CACTIN, CACUL1, CACYBP, CAD, CADM1, CADM3, CADPS, CADPS2, CAGE1, CALB1, CALB2, CALCOCO1, CALCOCO2, CALCR, CALCRL, CALD1, CALHM4,
CALHM5, CALHM6, CALM1, CALM2, CALM3, CALML4, CALML5, CALR, CALR3, CALU, CALY, CAMK1D, CAMK1G, CAMK2D, CAMK2G, CAMK2N1, CAMK2N2, CAMK4, CAMKK1, CAMKK2, CAMKMT, CAMLG, CAMP, CAMSAP1, CAMSAP2,
CAMSAP3, CAMTA1, CAMTA2, CAND1, CAND2, CANT1, CANX, CAP1, CAPG, CAPN1, CAPN10, CAPN11, CAPN12, CAPN14, CAPN15, CAPN2, CAPN5, CAPN6, CAPN7, CAPN8, CAPN9, CAPNS1, CAPRIN1, CAPRIN2, CAPS,
CAPS2, CAPZA1, CAPZA2, CAPZB, CARD10, CARD11, CARD14, CARD19, CARD8, CARF, CARHSP1, CARINH, CARM1, CARMIL1, CARMIL2, CARNMT1, CARS1, CARS2, CASC3, CASD1, CASK, CASKIN2, CASP1, CASP10, CASP12,
CASP14, CASP2, CASP3, CASP6, CASP7, CASP8, CASP9, CASS4, CAST, CASTOR1, CASTOR3P, CASZ1, CAT, CATSPER1, CATSPERB, CATSPERD, CATSPERE, CATSPERG, CATSPERT, CAV1, CAVIN1, CAVIN2, CAVIN3, CBFA2T2, CBFA2T3,
CBFB, CBL, CBLB, CBLC, CBLL1, CBLN2, CBLN3, CBR3, CBR4, CBX1, CBX2, CBX3, CBX4, CBX5, CBX6, CBX7, CBX8, CBY1, CBY2, CBY3, CC2D1A, CC2D1B, CC2D2A, CC2D2B, CCAR1,
CCAR2, CCBE1, CCDC102A, CCDC102B, CCDC106, CCDC107, CCDC110, CCDC112, CCDC116, CCDC117, CCDC12, CCDC121, CCDC122, CCDC124, CCDC125, CCDC126, CCDC127, CCDC13, CCDC134, CCDC136, CCDC137, CCDC138, CCDC14, CCDC140, CCDC141,
CCDC142, CCDC146, CCDC148, CCDC149, CCDC15, CCDC150, CCDC157, CCDC158, CCDC159, CCDC163, CCDC167, CCDC169, CCDC171, CCDC174, CCDC175, CCDC178, CCDC18, CCDC180, CCDC181, CCDC182, CCDC183, CCDC190, CCDC191, CCDC192, CCDC194,
CCDC196, CCDC197, CCDC198, CCDC24, CCDC25, CCDC28A, CCDC28A-AS1, CCDC28B, CCDC3, CCDC30, CCDC32, CCDC33, CCDC34, CCDC38, CCDC39, CCDC40, CCDC43, CCDC47, CCDC51, CCDC54, CCDC57, CCDC59, CCDC6, CCDC61, CCDC62,
CCDC63, CCDC66, CCDC68, CCDC69, CCDC7, CCDC70, CCDC71, CCDC71L, CCDC77, CCDC78, CCDC80, CCDC82, CCDC83, CCDC85A, CCDC85B, CCDC85C, CCDC86, CCDC87, CCDC88A, CCDC88B, CCDC88C, CCDC9, CCDC90B, CCDC91, CCDC92,
CCDC93, CCDC97, CCDC9B, CCHCR1, CCKBR, CCL1, CCL2, CCL26, CCL27, CCL28, CCL4, CCL4L1, CCL5, CCL7, CCM2, CCM2L, CCN1, CCN2, CCN5, CCNA2, CCNB1, CCNB1IP1, CCNB2, CCNB3, CCNC,
CCND1, CCND2, CCND3, CCNDBP1, CCNE1, CCNE2, CCNF, CCNG1, CCNG2, CCNH, CCNI, CCNJ, CCNJL, CCNK, CCNL1, CCNL2, CCNO, CCNP, CCNQ, CCNT1, CCNT2, CCNY, CCNYL1, CCP110, CCPG1,
CCR1, CCR2, CCR3, CCR4, CCR5, CCR7, CCR8, CCRL2, CCSAP, CCSER1, CCSER2, CCT2, CCT3, CCT4, CCT5, CCT6A, CCT6B, CCT7, CCT8, CCZ1, CCZ1B, CD101, CD109, CD151, CD160,
CD163L1, CD164, CD177, CD19, CD1A, CD1B, CD1C, CD1D, CD1E, CD200, CD200R1L, CD209, CD22, CD226, CD24, CD244, CD247, CD248, CD27, CD274, CD276, CD28, CD2AP, CD2BP2, CD300LB,
CD320, CD34, CD36, CD37, CD38, CD3D, CD3E, CD3G, CD4, CD40, CD40LG, CD44, CD46, CD47, CD48, CD5, CD52, CD53, CD55, CD58, CD59, CD6, CD63, CD68, CD69,
CD7, CD70, CD72, CD74, CD79A, CD81, CD82, CD83, CD84, CD86, CD8A, CD8B, CD9, CD93, CD96, CD99, CD99L2, CDADC1, CDAN1, CDC123, CDC14A, CDC14B, CDC16, CDC20, CDC20B,
CDC23, CDC25A, CDC25B, CDC25C, CDC26, CDC27, CDC34, CDC37, CDC37L1, CDC40, CDC42, CDC42BPA, CDC42BPB, CDC42BPG, CDC42EP1, CDC42EP3, CDC42EP4, CDC42SE1, CDC42SE2, CDC45, CDC50A, CDC5L, CDC6, CDC73, CDCA2,
CDCA3, CDCA4, CDCA5, CDCA7, CDCA7L, CDCA8, CDH1, CDH10, CDH11, CDH12, CDH15, CDH17, CDH18, CDH19, CDH2, CDH22, CDH23, CDH24, CDH26, CDH3, CDH4, CDH5, CDH7, CDH8, CDHR1,
CDHR2, CDHR3, CDHR5, CDIN1, CDIP1, CDIPT, CDK1, CDK10, CDK11A, CDK11B, CDK12, CDK13, CDK14, CDK15, CDK16, CDK17, CDK18, CDK19, CDK2, CDK20, CDK2AP1, CDK2AP2, CDK4, CDK5, CDK5R1,
CDK5RAP1, CDK5RAP2, CDK5RAP3, CDK6, CDK7, CDK8, CDK9, CDKAL1, CDKL1, CDKL2, CDKL3, CDKL5, CDKN1A, CDKN1B, CDKN2A, CDKN2AIP, CDKN2B, CDKN2C, CDKN2D, CDKN3, CDNF, CDO1, CDON, CDPF1, CDR2,
CDR2L, CDRT4, CDS1, CDS2, CDT1, CDV3, CDX2, CDYL, CDYL2, CEACAM1, CEACAM19, CEACAM21, CEACAM6, CEBPA, CEBPB, CEBPD, CEBPE, CEBPG, CEBPZ, CEBPZOS, CECR2, CELA1, CELF1, CELF2, CELF3,
CELF5, CELF6, CELSR1, CELSR2, CELSR3, CEMIP, CEMIP2, CEMP1, CENATAC, CEND1, CENPA, CENPB, CENPBD1P, CENPC, CENPE, CENPF, CENPH, CENPK, CENPL, CENPM, CENPN, CENPO, CENPP, CENPQ, CENPS,
CENPS-CORT, CENPT, CENPU, CENPV, CENPW, CENPX, CEP104, CEP112, CEP120, CEP126, CEP128, CEP131, CEP135, CEP15, CEP152, CEP162, CEP164, CEP170, CEP170B, CEP19, CEP192, CEP20, CEP250, CEP290, CEP295,
CEP350, CEP41, CEP43, CEP44, CEP55, CEP57, CEP57L1, CEP63, CEP68, CEP70, CEP76, CEP78, CEP83, CEP85, CEP85L, CEP89, CEP95, CEP97, CEPT1, CERCAM, CERK, CERKL, CERS1, CERS2, CERS3,
CERS4, CERS5, CERS6, CERT1, CES2, CES4A, CES5A, CETN3, CFAP107, CFAP119, CFAP126, CFAP141, CFAP157, CFAP184, CFAP20, CFAP206, CFAP20DC, CFAP210, CFAP221, CFAP251, CFAP263, CFAP276, CFAP298, CFAP298-TCP10L, CFAP300,
CFAP36, CFAP410, CFAP418, CFAP43, CFAP44, CFAP45, CFAP46, CFAP52, CFAP53, CFAP54, CFAP57, CFAP58, CFAP61, CFAP65, CFAP68, CFAP69, CFAP70, CFAP73, CFAP77, CFAP90, CFAP91, CFAP92, CFAP95, CFAP96, CFAP97,
CFAP97D1, CFAP97D2, CFAP99, CFB, CFD, CFDP1, CFH, CFI, CFL1, CFL2, CFLAR, CFTR, CGA, CGAS, CGB7, CGGBP1, CGN, CGRRF1, CH25H, CHAC1, CHAC2, CHAF1A, CHAF1B, CHAMP1, CHAT,
CHCHD1, CHCHD10, CHCHD2, CHCHD3, CHCHD4, CHCHD5, CHCHD6, CHCHD7, CHCT1, CHD1, CHD1L, CHD2, CHD3, CHD4, CHD6, CHD7, CHD8, CHD9, CHDH, CHEK1, CHEK2, CHERP, CHFR, CHGA, CHGB,
CHI3L2, CHIC1, CHIC2, CHID1, CHIT1, CHKA, CHKB, CHL1, CHLSN, CHM, CHML, CHMP1A, CHMP1B, CHMP2A, CHMP2B, CHMP3, CHMP4A, CHMP4B, CHMP4C, CHMP5, CHMP6, CHMP7, CHN1, CHN2, CHORDC1,
CHP1, CHP2, CHPF, CHPF2, CHPT1, CHRAC1, CHRD, CHRDL2, CHRM1, CHRM3, CHRM5, CHRNA1, CHRNA3, CHRNA5, CHRNA6, CHRNA7, CHRNA9, CHRNB1, CHRNB4, CHRND, CHRNE, CHST10, CHST11, CHST12, CHST14,
CHST15, CHST4, CHST7, CHSY1, CHSY3, CHTF18, CHTF8, CHTOP, CHUK, CHURC1, CHURC1-FNTB, CIAO1, CIAO2A, CIAO2B, CIAO3, CIAPIN1, CIART, CIB1, CIB2, CIBAR1, CIC, CIDEB, CIITA, CILK1, CIMAP1B,
CIMIP1, CIMIP2C, CIMIP5, CIMIP6, CINP, CIP2A, CIPC, CIRBP, CIRSR, CISD1, CISD2, CISD3, CISH, CIT, CITED1, CITED2, CITED4, CIZ1, CKAP2, CKAP2L, CKAP4, CKAP5, CKB, CKLF, CKLF-CMTM1,
CKS1B, CKS2, CLASP1, CLASP2, CLASRP, CLBA1, CLCA1, CLCA2, CLCA4, CLCC1, CLCF1, CLCN2, CLCN3, CLCN4, CLCN5, CLCN6, CLCN7, CLDN1, CLDN10, CLDN11, CLDN12, CLDN14, CLDN16, CLDN2, CLDN20,
CLDN22, CLDN23, CLDN24, CLDN25, CLDN3, CLDN4, CLDN5, CLDN6, CLDN7, CLDN8, CLDND1, CLEC11A, CLEC12A, CLEC12B, CLEC16A, CLEC19A, CLEC2A, CLEC2B, CLEC2D, CLEC4G, CLGN, CLHC1, CLIC1, CLIC3, CLIC4,
CLIC5, CLIC6, CLINT1, CLIP1, CLIP2, CLIP3, CLIP4, CLK1, CLK2, CLK3, CLK4, CLLU1-AS1, CLMB, CLMN, CLMP, CLN3, CLN5, CLN6, CLN8, CLNK, CLNS1A, CLOCK, CLP1, CLPB, CLPP,
CLPSL2, CLPTM1, CLPTM1L, CLPX, CLSPN, CLSTN1, CLSTN2, CLSTN3, CLTA, CLTB, CLTC, CLTCL1, CLU, CLUH, CLUL1, CLVS1, CLVS2, CLYBL, CMAS, CMBL, CMC1, CMC2, CMC4, CMIP, CMKLR2,
CMPK1, CMPK2, CMSS1, CMTM1, CMTM3, CMTM7, CMTR1, CMTR2, CMYA5, CNBD1, CNBD2, CNBP, CNDP2, CNEP1R1, CNGA1, CNGA3, CNGA4, CNGB1, CNIH1, CNIH2, CNIH3, CNIH4, CNKSR1, CNKSR3, CNN2,
CNN3, CNNM2, CNNM3, CNNM4, CNOT1, CNOT10, CNOT11, CNOT12, CNOT2, CNOT3, CNOT4, CNOT6, CNOT6L, CNOT7, CNOT8, CNOT9, CNP, CNPPD1, CNPY2, CNPY3, CNPY4, CNR1, CNR2, CNRIP1, CNST,
CNTD1, CNTFR, CNTLN, CNTN2, CNTN3, CNTN4, CNTN6, CNTNAP1, CNTNAP2, CNTNAP4, CNTRL, CNTROB, COA1, COA3, COA4, COA5, COA6, COA7, COA8, COASY, COBL, COBLL1, COCH, COG1, COG2,
COG3, COG4, COG5, COG6, COG7, COG8, COIL, COL10A1, COL11A1, COL12A1, COL13A1, COL14A1, COL16A1, COL17A1, COL18A1, COL19A1, COL1A1, COL1A2, COL21A1, COL22A1, COL24A1, COL25A1, COL27A1, COL28A1, COL3A1,
COL4A2, COL4A4, COL4A5, COL4A6, COL5A1, COL5A2, COL6A1, COL6A3, COL6A5, COL7A1, COL8A1, COL8A2, COL9A1, COL9A2, COL9A3, COLEC10, COLEC11, COLGALT1, COLQ, COMMD1, COMMD10, COMMD2, COMMD3, COMMD3-BMI1, COMMD4,
COMMD6, COMMD7, COMMD8, COMMD9, COMT, COMTD1, COP1, COPA, COPB1, COPB2, COPE, COPG1, COPG2, COPRS, COPS2, COPS3, COPS4, COPS5, COPS6, COPS7A, COPS7B, COPS8, COPS9, COPZ1, COQ10A,
COQ10B, COQ2, COQ3, COQ4, COQ5, COQ6, COQ7, COQ8A, COQ8B, COQ9, CORO1A, CORO1B, CORO1C, CORO2A, CORO2B, CORO6, CORO7, CORO7-PAM16, COTL1, COX10, COX11, COX14, COX15, COX16, COX17,
COX18, COX19, COX20, COX4I1, COX5A, COX5B, COX6A1, COX6B1, COX6C, COX7A2, COX7A2L, COX7B, COX7B2, COX7C, COX8A, COXFA4, COXFA4L2, COXFA4L3, CP, CPA1, CPA3, CPA4, CPA5, CPA6, CPAP,
CPB1, CPD, CPE, CPEB1, CPEB2, CPEB3, CPEB4, CPED1, CPLANE1, CPLANE2, CPLX1, CPLX2, CPLX4, CPM, CPN2, CPNE1, CPNE2, CPNE4, CPNE5, CPNE7, CPNE8, CPNE9, CPO, CPOX, CPPED1,
CPQ, CPS1, CPSF1, CPSF2, CPSF3, CPSF4, CPSF4L, CPSF6, CPSF7, CPT1A, CPT2, CPTP, CPVL, CR2, CRABP2, CRACD, CRACDL, CRACR2A, CRACR2B, CRADD, CRAMP1, CRAT, CRB1, CRB3, CRBN,
CRCP, CRCT1, CREB1, CREB3, CREB3L1, CREB3L2, CREB3L3, CREB3L4, CREB5, CREBBP, CREBL2, CREBRF, CREBZF, CREG1, CREG2, CRELD1, CRELD2, CREM, CRH, CRHR1, CRIM1, CRIP1, CRIP2, CRIP3, CRIPAK,
CRIPT, CRIPTO, CRISP1, CRISP3, CRISPLD1, CRISPLD2, CRK, CRKL, CRLF1, CRLF2, CRLF3, CRLS1, CRMP1, CRNKL1, CROCC, CROT, CRPPA, CRTAC1, CRTAM, CRTAP, CRTC1, CRTC2, CRTC3, CRY1, CRY2,
CRYAB, CRYBB2, CRYBG1, CRYBG2, CRYBG3, CRYGC, CRYGN, CRYGS, CRYL1, CRYM, CRYZ, CRYZL1, CS, CSAD, CSDE1, CSE1L, CSF1, CSF1R, CSF2, CSF2RA, CSF2RB, CSF3, CSF3R, CSGALNACT1, CSGALNACT2,
CSHL1, CSK, CSKMT, CSMD1, CSMD2, CSMD3, CSNK1A1, CSNK1A1L, CSNK1D, CSNK1E, CSNK1G1, CSNK1G2, CSNK1G3, CSNK2A1, CSNK2B, CSPP1, CSRNP1, CSRNP2, CSRNP3, CSRP1, CSRP2, CST5, CST7, CST9L, CSTA,
CSTB, CSTF1, CSTF2T, CSTF3, CSTPP1, CT62, CT83, CTAGE1, CTBP1, CTBP2, CTBS, CTC1, CTCF, CTDNEP1, CTDP1, CTDSP1, CTDSP2, CTDSPL, CTDSPL2, CTF1, CTH, CTHRC1, CTIF, CTLA4, CTNNA1,
CTNNA2, CTNNA3, CTNNAL1, CTNNB1, CTNNBIP1, CTNNBL1, CTNND1, CTNND2, CTNS, CTPS1, CTPS2, CTR9, CTSA, CTSB, CTSC, CTSD, CTSE, CTSF, CTSG, CTSH, CTSL, CTSO, CTSS, CTSV, CTTN
